# negative regulation of antigen processing and presentation of peptide or polysaccharide antigen via MHC class II

Organism: Macaca mulatta
Source: Gene Ontology annotations
Aspect: biological process
Evidence codes: IEA electronic annotation

Any process that stops, prevents, or reduces the frequency, rate, or extent of antigen processing and presentation of antigen (peptide or polysaccharide) via MHC class II.

Genes annotated directly (1):
- THBS1 (thrombospondin 1): involved in, IEA

Further genes annotated to more specific terms (1):
- MAMU-DOA (major histocompatibility complex, class II, DO alpha)

Identifier: GO:0002581
Synonyms: down regulation of antigen processing and presentation of peptide or polysaccharide antigen via MHC class II; down-regulation of antigen processing and presentation of peptide or polysaccharide antigen via MHC class II; downregulation of antigen processing and presentation of peptide or polysaccharide antigen via MHC class II; negative regulation of peptide or polysaccharide antigen processing and presentation via MHC class II
Parent terms: is a negative regulation of antigen processing and presentation; is a regulation of antigen processing and presentation of peptide or polysaccharide antigen via MHC class II
Regulates: negatively regulates antigen processing and presentation of peptide or polysaccharide antigen via MHC class II
Child terms with annotated genes: negative regulation of antigen processing and presentation of peptide antigen via MHC class II (1)
